Panel: Mendeliome (part 11 of 24)
Species: Homo sapiens
Database: PanelApp Australia gene panels (green: diagnostic grade; amber: borderline; red: low evidence)
Description: This panel was developed and is maintained by VCGS, and contains genes currently associated with Mendelian gene disorders. This excludes genes listed in the Incidentalome. It is a consensus panel used by RMH.

Genes on the panel, continued:
- SOX3 (SRY-box transcription factor 3): green, (x-linked; Mental retardation, X-linked, with isolated growth hormone deficiency, MIM#300123; Panhypopituitarism, X-linked, MIM#312000) PMID:29175558 PMID:30125608
- MYPN: green, (both monoallelic and biallelic (but biallelic mutations cause a more severe disease form); Nemaline myopathy 11, autosomal recessive MIM#617336 AR; cardiomyopathy MIM#615248 AD)
- SLIT2: amber, (monoallelic; Congenital anomaly of kidney and urinary tract MONDO:0019719, SLIT2-related) PMID:26026792 PMID:15130495
- LCA5: green, (biallelic; Leber Congenital Amaurosis 5, MIM# 604537) PMID:17546029
- SFRP4: green, (biallelic; Pyle disease, MIM#265900) PMID:27355534 PMID:31239337
- DMRT2: green, (biallelic; Spondylocostal dysostosis 7, autosomal recessive, MIM# 621523) PMID:29681102
- DPM1: green, (biallelic; Congenital disorder of glycosylation, type Ie, 608799) PMID:23856421
- NOX1: red, (x-linked; Inflammatory bowel disease, MONDO:0005265, NOX1-related) PMID:29091079 PMID:32064493
- MYO5B: green, (biallelic; Microvillus inclusion disease, MIM# 251850; Cholestasis, progressive familial intrahepatic, 10, MIM# 619868) PMID:30564347 PMID:29266534
- TCOF1: green, (monoallelic; Treacher Collins syndrome 1, MIM# 154500) PMID:12444270 PMID:15150774
- LAMB2: green, (biallelic; Pierson syndrome, MIM# 609049; Nephrotic syndrome, type 5, with or without ocular abnormalities, MIM# 614199) PMID:14136829 PMID:15372515
- SHMT2: green, (biallelic; Neurodevelopmental disorder with cardiomyopathy, spasticity, and brain abnormalities (NEDCASB), MIM#619121; Congenital microcephaly) PMID:33015733
- TFDP3 (transcription factor Dp family member 3): green, (x-linked; Infertility disorder, MONDO:0005047, TFDP3-related) PMID:41634254
- C6 (complement C6): green, (biallelic; C6 deficiency MIM#612446) PMID:23537992 PMID:24378253
- MT-ND5: green, (mitochondrial; Mitochondrial disease (MONDO:0044970), MT-ND5-related) PMID:17400793 PMID:11938446
- RPL27: amber, (monoallelic; Diamond-Blackfan anemia 16, MIM# 617408) PMID:25424902 PMID:38988374
- SNW1: green, (monoallelic; Neurodevelopmental disorder (MONDO:0700092), SNW1-related) PMID:40608414
- PITX3: green, (monoallelic; Anterior segment dysgenesis 1, multiple subtypes, MIM# 107250; Cataract 11, multiple types, MIM# 610623) PMID:29405783
- KDM5C: green, (x-linked; Intellectual developmental disorder, X-linked syndromic, Claes-Jensen type MIM# 300534; MONDO:0010355) PMID:15586325 PMID:32279304
- CLDN5: green, (monoallelic; Syndromic disorder, MONDO:0002254, CLDN5-related) PMID:35714222 PMID:36477332
- HNRNPU: green, (monoallelic; Developmental and epileptic encephalopathy 54 MIM# 617391) PMID:28944577 PMID:28393272
- GALT: green, (biallelic; Galactosaemia MIM#230400; Disorders of galactose metabolism) PMID:27604308 PMID:2011574
- P4HTM: green, (biallelic; Hypotonia, hypoventilation, impaired intellectual development, dysautonomia, epilepsy, and eye abnormalities; OMIM #618493) PMID:25078763 PMID:30940925
- NPSR1: red, (monoallelic; Short sleep, familial natural, 3, MIM# 621336; {Asthma, susceptibility to, 2}	608584) PMID:31619542
- SYNE1: green, (both monoallelic and biallelic; Arthrogryposis multiplex congenita, myogenic type, MIM# 618484; Emery-Dreifuss muscular dystrophy 4, autosomal dominant, MIM# 612998) PMID:23352163 PMID:27782104
- CUL3: green, (monoallelic; Pseudohypoaldosteronism, type IIE 614496; Neurodevelopmental disorder with or without autism or seizures, MIM#	619239) PMID:22495309 PMID:22914163
- MAD2L2 (mitotic arrest deficient 2 like 2): red, (biallelic; Fanconi anemia, complementation group V, MIM#	617243) PMID:27500492
- POLR1C: green, (biallelic; Treacher Collins syndrome 3, MIM# 248390; Leukodystrophy, hypomyelinating, 11, MIM# 616494) PMID:21131976 PMID:30957429
- IFT27: green, (biallelic; Bardet-Biedl syndrome 19, MIM#615996) PMID:24488770 PMID:30761183
- TMPRSS6: green, (biallelic; Iron-refractory iron deficiency anaemia MIM# 206200; Iron malabsorption) PMID:18408718 PMID:8596229
- PGAP3: green, (biallelic; Hyperphosphatasia with mental retardation syndrome 4, MIM# 615716, MONDO:0014318) PMID:24439110 PMID:29620724
- SLC10A2: amber, (biallelic; Bile acid malabsorption, primary, MIM# 613291) PMID:9109432
- TRIM2: green, (biallelic; Charcot-Marie-Tooth disease, type 2R, MIM# 615490; MONDO:0014208) PMID:23562820 PMID:25893792
- ABCG5: green, (biallelic; Sitosterolaemia 2, MIM# 618666) PMID:34304999 PMID:33907061
- PTCRA: green, (biallelic; Immunodeficiency 126, MIM# 620931) PMID:38422122
- CACNB1 (calcium voltage-gated channel auxiliary subunit beta 1): amber, (biallelic; Congenital muscular dystrophy MONDO:0020121; Malignant hyperthermia susceptibility, MONDO:0800188, CACNB1-related) PMID:27832566 PMID:8943043
- SCYL1: green, (biallelic; Spinocerebellar ataxia, autosomal recessive 21, MIM# 616719) PMID:29419818 PMID:17571074
- ELP4: green, (monoallelic; ocular dysgenesis caused by defects in PAX6 regulation MONDO:0700246) PMID:24290376 PMID:17679951
- COL1A1: green, (monoallelic; Caffey disease MIM#114000; Combined osteogenesis imperfecta and Ehlers-Danlos syndrome 1 MIM#619115) PMID:20301422 PMID:20301667
- MRPS22: green, (biallelic; Combined oxidative phosphorylation deficiency 5 MIM#611719; Ovarian dysgenesis 7 MIM#618117) PMID:29566152
- CDKL2: amber, (monoallelic; Neurodevelopmental disorder, MONDO:0700092, CDKL2-related)
- NMNAT2: amber, (biallelic; polyneuropathy; erythromelalgia) PMID:31132363 PMID:25271157
- MYO9A: amber, (biallelic; Congenital myasthenic syndrome 24, presynaptic, MIM# 618198) PMID:26752647 PMID:27259756
- PPP1R21: green, (biallelic; Neurodevelopmental disorder with hypotonia, facial dysmorphism, and brain abnormalities, MIM#	619383; Hypotonia) PMID:30520571
- PKP1: green, (biallelic; Ectodermal dysplasia/skin fragility syndrome, MIM# 604536) PMID:24073657 PMID:16781314
- ZIC4: red, (unknown) PMID:21204220 PMID:15338008
- MT-ND3: green, (mitochondrial; Mitochondrial disease (MONDO:0044970), MT-ND3-related) PMID:1928099 PMID:14705112
- ACSL4: green, (x-linked; Mental retardation, X-linked 63, MIM# 300387 XLD) PMID:11889465 PMID:12525535
- GRHPR: green, (biallelic; Hyperoxaluria, primary, type II, MIM# 260000; MONDO:0009824) PMID:10484776 PMID:11030416
- TNNC2: green, (monoallelic; Myopathy, congenital, with neonatal respiratory insufficiency, MIM# 620161) PMID:33755597
- TIE1: green, (monoallelic; Lymphatic malformation 11, MIM# 619401) PMID:32947856 PMID:24764452
- ATP2B1: green, (monoallelic; Intellectual developmental disorder, autosomal dominant 66, MIM# 619910)
- C1R: green, (monoallelic; Ehlers-Danlos syndrome, periodontal type, 1 MIM# 130080 Current	 Edit) PMID:27745832 PMID:28306229
- PSMD11: green, (monoallelic; Neurodevelopmental disorder, MONDO:0700092, PSMD11-related) PMID:38866022 PMID:30733659
- SLC39A8: green, (biallelic; Congenital disorder of glycosylation, type IIn , MIM#616721) PMID:26637978 PMID:26637979
- DIPK2A: red, (unknown)
- CDCA8: green, (both monoallelic and biallelic; Congenital hypothyroidism, thyroid dysgenesis, no OMIM #) PMID:28025328 PMID:29546359
- SLC25A21: amber, (biallelic; Mitochondrial DNA depletion syndrome-18, MIM#618811) PMID:29517768
- NSF: green, (monoallelic; Developmental and epileptic encephalopathy 96, MIM# 619340; Seizures) PMID:31675180
- COQ6: green, (biallelic; Coenzyme Q10 deficiency, primary, 6 MIM#614650) PMID:28125198
- FGF5: green, (biallelic; hypertrichosis MONDO:0019280) PMID:24989505
- MT-TC: amber, (mitochondrial; Mitochondrial disease (MONDO:0044970), MT-TC-related) PMID:8829635 PMID:9185178
- NRCAM: green, (biallelic; Neurodevelopmental disorder with neuromuscular and skeletal abnormalities, MIM# 619833)
- CFI: green, (both monoallelic and biallelic (but biallelic mutations cause a more severe disease form); Complement factor I deficiency MIM#610984; {Hemolytic uremic syndrome, atypical, susceptibility to, 3} MIM#612923) PMID:29292855 PMID:28942469
- MALT1: green, (biallelic; Immunodeficiency 12 MIM# 615468; poor T-cell proliferation) PMID:23727036 PMID:24332264
- FOXE3: green, (both monoallelic and biallelic (but biallelic mutations cause a more severe disease form); Anterior segment dysgenesis 2, multiple subtypes, MIM#610256; Cataract 34, multiple types, MIM#612968) PMID:26854927 PMID:27218149
- TRNT1: green, (biallelic; Retinitis pigmentosa and erythrocytic microcytosis, MIM# 616959; Sideroblastic anemia with B-cell immunodeficiency, periodic fevers, and developmental delay, MI) PMID:25193871 PMID:23553769
- PRPH2: green, (both monoallelic and biallelic (but biallelic mutations cause a more severe disease form); PRPH2-related retinopathy MONDO:1040055) PMID:32660024
- COA8 (cytochrome c oxidase assembly factor 8): green, (biallelic; Mitochondrial complex IV deficiency, nuclear type 17, MIM#619061) PMID:25175347
- IMPG1: green, (both monoallelic and biallelic (but biallelic mutations cause a more severe disease form); Macular dystrophy, vitelliform, 4, OMIM:616151; Retinitis pigmentosa, MONDO:0019200) PMID:23993198 PMID:28644393
- IL17RA: green, (biallelic; Immunodeficiency 51, MIM# 613953; MONDO:0013500) PMID:21350122 PMID:27930337
- FGF4: amber, (biallelic; Short-rib thoracic dysplasia 22 without polydactyly, MIM# 621260) PMID:40259859
- MEIS1: red, (unknown)
- BAG5: green, (biallelic; Cardiomyopathy, dilated, 2F, MIM# 619747) PMID:35044787
- ACTC1: green, (monoallelic; Atrial septal defect 5 MIM#612794; Cardiomyopathy, dilated, 1R MIM#613424)
- PER3: red, (monoallelic; advanced sleep phase syndrome MONDO:0015609) PMID:26903630
- F5: green, (both monoallelic and biallelic; Factor V deficiency, MIM# 227400; MONDO:0009210) PMID:9576178 PMID:11435304
- SOS2: green, (monoallelic; Noonan syndrome 9, MIM#616559, AD) PMID:26173643 PMID:25795793
- ATP5MC3: green, (monoallelic; Dystonia, early-onset, and/or spastic paraplegia, MIM#619681) PMID:34636445 PMID:34954817
- KDM6A: green, (x-linked; Kabuki syndrome 2, 300867) PMID:27302555 PMID:24664873
- CNRIP1: red, (monoallelic; Deafness, autosomal dominant 58	 MIM#615654) PMID:32337552 PMID:19159392
- SPINT2: green, (biallelic; Diarrhoea 3, secretory sodium, congenital, syndromic 270420; MONDO:0010036) PMID:19185281 PMID:20009592
- SLC2A10: green, (biallelic; Arterial tortuosity syndrome, MIM# 208050) PMID:30071989 PMID:16550171
- GPC6: green, (biallelic; Omodysplasia 1 (MIM#258315), AR) PMID:19481194 PMID:32655339
- HACD1 (3-hydroxyacyl-CoA dehydratase 1): green, (biallelic; Congenital myopathy, MONDO:0019952) PMID:15829503 PMID:23933735
- SMIM1: red, (unknown; Blood group, Vel system MIM#615264)
- FMNL2: red, (monoallelic; inflammatory bowel disease, MONDO:0005265, FMNL2-related) PMID:34043722
- BMP7: red, (monoallelic; Congenital anomaly of kidney and urinary tract, MONDO:0019719, BMP7-related; Isolated craniosynostosis, MONDO:0015337, BMP7-related) PMID:32266521 PMID:24429398
- TTPA (alpha tocopherol transfer protein): green, (biallelic; Ataxia with isolated vitamin E deficiency, MIM# 277460) PMID:27604308 PMID:7719340
- TMEM72: amber, (biallelic; Nephronophthisis, MONDO:0019005, TMEM72-related) PMID:41308066
- PEX14: green, (biallelic; Peroxisome biogenesis disorder 13A (Zellweger) - MIM#614887) PMID:18285423 PMID:26627464
- ASPN: red, (monoallelic; {Lumbar disc degeneration} MIM#603932; {Osteoarthritis susceptibility 3} MIM#607850) PMID:25689697
- THBS1: green, (monoallelic; Congenital glaucoma MONDO:0020366, THBS1-related) PMID:36453543
- LRP8: red, (unknown)
- FLII: green, (biallelic; Cardiomyopathy, dilated, 2J, MIM# 620635) PMID:32870709 PMID:11971982
- WBP4: green, (biallelic; Neurodevelopmental disorder, MONDO:0700092, WBP4-related) PMID:37963460
- ARG1: green, (biallelic; Argininaemia MIM#207800; Urea cycle disorders and inherited hyperammonaemias) PMID:2365823 PMID:1598908
- MT-TV: green, (mitochondrial; Mitochondrial disease (MONDO:0044970), MT-TV-related) PMID:9450773 PMID:12056939
- USP8: green, (both monoallelic and biallelic; Pituitary adenoma 4, ACTH-secreting, somatic MIM#219090; hereditary spastic paraplegia) PMID:25675982 PMID:24482476
- PMEPA1: green, (monoallelic; Hereditary disorder of connective tissue, MONDO:0023603, PMEPA1-related)
- PDE6C: green, (biallelic; Cone dystrophy 4, MIM# 613093; Achromatopsia-5) PMID:19615668 PMID:30080950
- NME8: red, (biallelic; Ciliary dyskinesia, primary, 6, MIM# 610852; primary ciliary dyskinesia MONDO:0016575) PMID:17360648
- NAV3: green, (biallelic; Neurodevelopmental disorder with poor or absent speech, dysmorphic facies, and behavioral abnormalities, MIM# 621182) PMID:39708122 PMID:38977784
- MTO1: green, (biallelic; Combined oxidative phosphorylation deficiency 10, OMIM #614702) PMID:26061759 PMID:29331171
- ZNF319: red, (biallelic; Leukodystrophy, MONDO:0019046, ZNF319-related) PMID:40820230
- GNAQ: green, (monoallelic; Sturge-Weber syndrome, somatic, mosaic 185300; Capillary malformations, congenital, 1, somatic, mosaic 163000) PMID:30920161 PMID:34124757
- XG: red, (unknown)
- JAM3: green, (biallelic; Hemorrhagic destruction of the brain, subependymal calcification, and cataracts, MIM# 613730) PMID:23255084 PMID:21109224
- IFT57 (intraflagellar transport 57): amber, (biallelic; Orofaciodigital syndrome XVIII, MIM# 617927; Bardet-Bield syndrome) PMID:27060890
- FLT3LG (fms related receptor tyrosine kinase 3 ligand): amber, (biallelic; Immunodeficiency 125, MIM# 620926) PMID:38701783
- NDUFB3 (NADH:ubiquinone oxidoreductase subunit B3): green, (biallelic; Mitochondrial complex I deficiency, nuclear type 25, MIM# 618246; MONDO:0032629) PMID:22499348 PMID:27091925
- BLVRA (biliverdin reductase A): amber, (both monoallelic and biallelic; Hyperbiliverdinaemia , MIM#614156) PMID:19580635 PMID:21278388
- GON7: green, (biallelic; Galloway-Mowat syndrome 9, MIM# 619603) PMID:31481669
- NHLRC2: green, (biallelic; Fibrosis, neurodegeneration, and cerebral angiomatosis (FINCA) syndrome MIM#618278) PMID:29423877 PMID:32435055
- PSMB9: green, (monoallelic; Proteasome-associated autoinflammatory syndrome 3, digenic, MIM# 617591; Proteasome-associated autoinflammatory syndrome 6, MIM# 620796) PMID:26524591 PMID:34819510
- IGHMBP2: green, (biallelic; Hereditary peripheral neuropathy MONDO:0020127, IGHMBP2-related; Neuronopathy, distal hereditary motor, type VI, MIM# 604320) PMID:25439726
- WDPCP: green, (biallelic; Bardet-Biedl syndrome 15, MIM# 615992; OFD) PMID:20671153 PMID:25427950
- ADCY8: red, (unknown)
- CAPNS1: amber, (biallelic; Hereditary pulmonary arterial hypertension MONDO:0017148, CAPNS1-related) PMID:38230350
- VPS4A: green, (monoallelic; CIMDAG syndrome MIM# 619273) PMID:33186545
- HFE: green, (biallelic; Haemochromatosis, MIM# 235200)
- DAZ4: red, (unknown)
- CEP295: green, (biallelic; Seckel syndrome 11, OMIM # 620767)
- IQSEC3 (IQ motif and Sec7 domain ArfGEF 3): amber, (biallelic; Intellectual disability MONDO:0001071, IQSEC3-related)
- NDUFA13: green, (biallelic; Mitochondrial complex I deficiency, nuclear type 28, MIM# 618249) PMID:25901006 PMID:32722639
- HHIP: red, (unknown) PMID:27082974 PMID:31631996
- WNK1: green, (both monoallelic and biallelic; Neuropathy, hereditary sensory and autonomic, type II, MIM# 201300; MONDO:0024309) PMID:15060842 PMID:15911806
- ERBB4: green, (monoallelic; Amyotrophic lateral sclerosis 19, MIM# MIM#615515; Intellectual disability MONDO:0001071) PMID:24119685 PMID:28889094
- MACROD2: red, (monoallelic; Syndromic disease, MONDO:0002254, MACROD2-related; intellectual disability) PMID:31055587
- EEF2: green, (monoallelic; Neurodevelopmental disorder, macrocephaly, hydrocephalus; Spinocerebellar ataxia 26, MIM#609306) PMID:15732118 PMID:23001565
- DRC1: green, (biallelic; Ciliary dyskinesia, primary, 21, MIM# 615294; Spermatogenic failure 80, MIM# 620222) PMID:31960620 PMID:34169321
- ANAPC1: green, (biallelic; Rothmund Thomson syndrome type 1, OMIM 618625)
- MC3R: red, (monoallelic; {Obesity, severe, susceptibility to, BMIQ9} 602025)
- GATA1: green, (x-linked; Thrombocytopaenia, X-linked, with or without dyserythropoietic anaemia, MIM# 300367; Haemolytic anaemia due to elevated adenosine deaminase, MIM# 301083) PMID:36029112
- SNRPA: red, (biallelic; complex neurodevelopmental disorder, SNRPA-related	MONDO:0100038) PMID:29437235
- RFC4: green, (biallelic; Morimoto-Ryu-Malicdan neuromuscular syndrome, MIM# 621010)
- HNRNPH1: green, (monoallelic; Neurodevelopmental disorder with craniofacial dysmorphism and skeletal defects, MIM# 620083) PMID:32335897 PMID:29938792
- TRIP4: green, (biallelic; Spinal muscular atrophy with congenital bone fractures 1, MIM# 616866; Muscular dystrophy, congenital, Davignon-Chauveau type 617066) PMID:26924529 PMID:31794073
- EPCAM: green, (biallelic; Diarrhea 5, with tufting enteropathy, congenital, MIM# 613217) PMID:24142340
- NACC1: green, (monoallelic; Neurodevelopmental disorder with epilepsy, cataracts, feeding difficulties, and delayed brain myelination - MIM#617393) PMID:28132692
- AP5B1: green, (biallelic; Hereditary macular dystrophy MONDO:0020242, AP-5 complex-related) PMID:40081374 PMID:41830174
- NDUFA7: red, (biallelic; Optic atrophy, MONDO:0003608, NDUFA7-related)
- RHO: green, (both monoallelic and biallelic; Night blindness, congenital stationary, autosomal dominant 1, MIM# 610445; Retinitis pigmentosa 4, autosomal dominant or recessive, MIM# 613731) PMID:18487375 PMID:27812022
- OFD1: green, (other; Joubert syndrome 10, 300804; Simpson-Golabi-Behmel syndrome, type 2, 300209) PMID:31373179 PMID:23033313
- AMBRA1: green, (monoallelic; Neural tube defects, susceptibility to, MONDO:0020705, AMBRA1-related) PMID:17589504 PMID:32333458
- TAF4: green, (monoallelic; Intellectual developmental disorder, autosomal dominant 73, MIM# 620450) PMID:33875846 PMID:28191890
- PDE12: green, (biallelic; Mitochondrial disease MONDO:0044970, PDE12-related)
- TARS2: green, (biallelic; Combined oxidative phosphorylation deficiency 21, MIM# 615918) PMID:24827421 PMID:26811336
- CLTCL1: amber, (biallelic; Congenital insensitivity to pain) PMID:26068709 PMID:29402896
- WDR45B: green, (biallelic; Neurodevelopmental disorder with spastic quadriplegia and brain abnormalities with or without seizures, MIM# 617977) PMID:21937992 PMID:28503735
- AGBL1: red, (monoallelic; Corneal dystrophy, Fuchs endothelial, 8, MIM#	615523) PMID:24094747 PMID:31555324
- TULP2 (TUB like protein 2): amber, (biallelic; male infertility MONDO:0005372) PMID:40613306
- OSTC: red, (biallelic; Oligosaccharyltransferase complex-congenital disorders of glycosylation)
- MLX: red, (unknown)
- HOXD13: green, (both monoallelic and biallelic (but biallelic mutations cause a more severe disease form); Brachydactyly, type E 113300 Brachydactyly, type D, MIM# 113200; Syndactyly, type V, MIM# 186300) PMID:34777468 PMID:32509852
- GNA13: amber, (monoallelic; Ito hypomelanosis MONDO:0010302) PMID:39966435
- RAD51AP2: amber, (biallelic; Infertility disorder, MONDO:0005047, RAD51AP2-related) PMID:41644825 PMID:36153927
- HLA-A: red, (unknown)
- OTULIN: green, (both monoallelic and biallelic; Autoinflammation, panniculitis, and dermatosis syndrome, autosomal dominant, MIM# 621030; Autoinflammation, panniculitis, and dermatosis syndrome, autosomal rec) PMID:27523608 PMID:27559085
- RNF135: red, (unknown)
- AGL: green, (biallelic; Glycogen storage disease IIIa and IIIb, MIM#232400)
- NAGA: green, (biallelic; Kanzaki disease, MIM# 609242; Schindler disease, type I and type II 609241) PMID:1313741 PMID:31468281
- CACHD1: green, (biallelic; syndromic complex neurodevelopmental disorder MONDO:0800439)
- DNAH17: green, (biallelic; spermatogenic failure 39 (MONDO:0032845))
- ATOH7: green, (biallelic; Persistent hyperplastic primary vitreous, autosomal recessive, MIM#	221900; microphthalmia) PMID:22068589 PMID:22645276
- HBA1: green, (both monoallelic and biallelic; Erythrocytosis 7, MIM# 617981; Heinz body anemias, alpha-, MIM# 140700)
- SLC25A4: green, (both monoallelic and biallelic; Mitochondrial DNA depletion syndrome 12A (cardiomyopathic type) AD, MIM#617184; Mitochondrial DNA depletion syndrome 12B (cardiomyopathic type) AR, MIM#615418) PMID:30046662 PMID:30013777
- RANBP2: green, (monoallelic; familial acute necrotizing encephalopathy MONDO:0011953) PMID:19118815 PMID:25128471
- MICU1: green, (biallelic; Myopathy with extrapyramidal signs, MIM# 615673) PMID:24336167 PMID:29721912
- ITGA7 (integrin subunit alpha 7): green, (biallelic; Muscular dystrophy, congenital, due to ITGA7 deficiency, MIM# 613204) PMID:34552617 PMID:9590299
- ALPL: green, (both monoallelic and biallelic (but biallelic mutations cause a more severe disease form); Hypophosphatasia, adult 146300 (AD, AR); Hypophosphatasia, childhood 241510 AR) PMID:19500388 PMID:23688511
- RBM28: amber, (biallelic; Alopecia, neurologic defects, and endocrinopathy syndrome (MIM#612079)) PMID:18439547 PMID:33941690
- CTNND2: green, (monoallelic; Neurodevelopmental disorder, MONDO:0700092, CTNND2-related) PMID:25839933 PMID:29127138
- PPP2R1A: green, (monoallelic; Mental retardation, autosomal dominant 36, MIM#616362; Microcephaly-corpus callosum hypoplasia-intellectual disability-facial dysmorphism syndrome, MONDO:001460) PMID:26168268 PMID:33106617
- COL14A1: red, (monoallelic; Punctate palmoplantar keratoderma type 1B) PMID:22972947
- SNX10: green, (biallelic; Osteopetrosis, autosomal recessive 8, MIM# 615085) PMID:22499339 PMID:23123320
- MMAB: green, (biallelic; Methylmalonic aciduria, vitamin B12-responsive, cblB type, MIM# 251110)
- RCC1L: red, (unknown)
- SLC2A4: red, (unknown)
- MCM3AP: green, (biallelic; Peripheral neuropathy, autosomal recessive, with or without impaired intellectual development, MIM#618124) PMID:24123876 PMID:28633435
- PIWIL1: amber, (both monoallelic and biallelic; Infertility disorder, MONDO:0005047, PIWIL1-related) PMID:41706354 PMID:39122675
- LIPN: red, (biallelic; Ichthyosis, congenital, autosomal recessive 8, MIM# 613943) PMID:21439540
- ETS1: red, (monoallelic; Neurodevelopmental disorder, MONDO:0700092, ETS1-related; Familial dilated cardiomyopathy, MONDO:0016333, ETS1-related) PMID:31160359
- AGO1: green, (monoallelic; Neurodevelopmental disorder with language delay and behavioral abnormalities, with or without seizures, MIM# 620292) PMID:35060114 PMID:30213762
- DPM3: green, (biallelic; Muscular dystrophy-dystroglycanopathy (limb-girdle), type C, 15 , MIM#612937; Muscular dystrophy-dystroglycanopathy (congenital with impaired intellectual devel) PMID:31266720 PMID:28803818
- DRG1: green, (biallelic; Tan-Almurshedi syndrome, MIM#	620641)
- KRT25: green, (both monoallelic and biallelic; Woolly hair, autosomal recessive 3 MIM#616760) PMID:26160856 PMID:26902920
- ANGPTL6: green, (monoallelic; Cerebral aneurysm) PMID:29304371
- CDK16: green, (x-linked; Neurodevelopmental disorder (MONDO#0700092) CDK16-related) PMID:25644381 PMID:36323681
- NOS3: amber, (biallelic; Moyamoya disease 8, MIM#	621469) PMID:24986538 PMID:28084234
- PDE6B (phosphodiesterase 6B): green, (both monoallelic and biallelic; Night blindness, congenital stationary, autosomal dominant 2 - MIM#163500; Retinitis pigmentosa-40 - MIM#613801) PMID:8394174 PMID:8075643
- PCNT: green, (biallelic; Microcephalic osteodysplastic primordial dwarfism, type II, MIM# 210720; MONDO:0008872) PMID:18174396 PMID:12210304
- PRKDC: green, (biallelic; Immunodeficiency 26, with or without neurologic abnormalities MIM# 615966; Absent T and B cells) PMID:19075392 PMID:23722905
- TMEM127: green, (monoallelic; {Pheochromocytoma, susceptibility to} 171300)
- LMBRD1: green, (biallelic; Methylmalonic aciduria and homocystinuria, cblF type MIM# 277380) PMID:19136951 PMID:27604308
- TBXT: red, (biallelic; Sacral agenesis with vertebral anomalies, MIM# 615709) PMID:24253444 PMID:28116192
- EDNRB: green, (both monoallelic and biallelic (but biallelic mutations cause a more severe disease form); Waardenburg syndrome type 4A MONDO:0010192; sensorineural hearing loss) PMID:28502583 PMID:25852447
- IGBP1: red, (x-linked; Corpus callosum, agenesis of, with mental retardation, ocular coloboma and micrognathia, MIM# 300472) PMID:14556245
- CCT6A: green, (monoallelic; neurodevelopmental disorder MONDO:0700092, CCT6A-related) PMID:39480921
- CHD4: green, (monoallelic; Sifrim-Hitz-Weiss syndrome, MIM 617159; Childhood idiopathic epilepsy and sinus arrhythmia) PMID:31388190 PMID:34109749
- TSPEAR: green, (biallelic; Ectodermal dysplasia 14, hair/tooth type with or without hypohidrosis, MIM#618180; Selective tooth agenesis-10 (STHAG10), MIM#620173) PMID:27736875 PMID:30046887
- SNRPB: green, (monoallelic; Cerebrocostomandibular syndrome, MIM# 117650) PMID:25047197 PMID:25504470
- KDR: green, (both monoallelic and biallelic; Pulmonary hypertension; Haemangioma, capillary infantile, somatic 602089) PMID:31980491 PMID:29650961
- SHH: green, (monoallelic; Holoprosencephaly 3, MIM#142945; Microphthalmia with coloboma 5, MIM#611638) PMID:21976454 PMID:12503095
- DGAT2: amber, (monoallelic; Charcot-Marie-Tooth disease, MONDO:0015626, DGAT2-related) PMID:26786738
- TGFB2: green, (monoallelic; Loeys-Dietz syndrome 4, MIM# 614816; Camurati-Engelmann disease 2, MIM# 606631) PMID:39014191 PMID:40204055
- ATL3: green, (monoallelic; Neuropathy, hereditary sensory, type IF, MIM# 615632) PMID:24459106 PMID:30666337
- RAB5IF: red, (biallelic; Craniofacial dysmorphism, skeletal anomalies, and impaired intellectual development syndrome 2, MIM# 	616994) PMID:35614220 PMID:24194475
- FICD: green, (biallelic; Spastic paraplegia 92, autosomal recessive, MIM#	620911) PMID:36136088
- LEP: green, (biallelic; Obesity, morbid, due to leptin deficiency (MIM#614962)) PMID:26567097
- SGSH: green, (biallelic; Mucopolysaccharidosis type IIIA (Sanfilippo A), MIM# 252900; MONDO:0009655) PMID:7493035 PMID:9158154
- AMMECR1: green, (x-linked; Midface hypoplasia, hearing impairment, elliptocytosis, and nephrocalcinosis, MIM# 300990) PMID:27811305 PMID:28089922
- MID1: green, (x-linked; Opitz GBBB syndrome, type I (MIM#300000)) PMID:1103076 PMID:9354791
- SPP2: red, (monoallelic; Autosomal dominant retinitis pigmentosa) PMID:26459573
- B3GALNT2: green, (biallelic; Muscular dystrophy-dystroglycanopathy (congenital with brain and eye anomalies, type A, 11, MIM# 615181; MONDO:0014071) PMID:23453667 PMID:33290285
- DYRK1B (dual specificity tyrosine phosphorylation regulated kinase 1B): green, (monoallelic; Abdominal obesity-metabolic syndrome 3 - MIM#615812) PMID:34193236 PMID:34786696
- MET: green, (monoallelic; Arthrogryposis, distal, type 11 (MIM#620019), AD; Renal cell carcinoma, papillary, 1, familial and somatic, MIM# 605074) PMID:30777867 PMID:26637977
- ETFDH: green, (biallelic; multiple acyl-CoA dehydrogenase deficiency MONDO:0009282) PMID:17412732 PMID:27038534
- PLEC: green, (both monoallelic and biallelic; Epidermolysis bullosa simplex with nail dystrophy, MIM#	616487; Epidermolysis bullosa simplex with muscular dystrophy, MIM#	226670) PMID:22144912 PMID:39168815
- KCNB2: green, (monoallelic; neurodevelopmental disorder MONDO:0700092, KCNB2-related) PMID:38503299
- COPG1: amber, (biallelic; Immunodeficiency 128, MIM# 620983) PMID:33529166
- GSTZ1: green, (biallelic; Maleylacetoacetate isomerase deficiency MIM#617596) PMID:27876694 PMID:38535121
- C7: green, (biallelic; C7 deficiency MIM#610102) PMID:22206826 PMID:20591074
- STAR: green, (biallelic; Lipoid adrenal hyperplasia (MIM#201710)) PMID:7892608 PMID:8634702
- MBTPS1: green, (biallelic; Skeletal dysplasia) PMID:32857899 PMID:32420688
- MYF6: red, (monoallelic; Centronuclear myopathy, MONDO:0018947) PMID:11053684
- TTC5: green, (biallelic; Neurodevelopmental disorder with cerebral atrophy and variable facial dysmorphism , MIM#619244; Central hypotonia) PMID:29302074 PMID:32439809
- PLA2G7: red, (biallelic; Platelet-activating factor acetylhydrolase deficiency MIM#614278) PMID:3198761 PMID:10733466
- IL7: green, (biallelic; Combined immunodeficiency, MONDO:0015131, IL7-related) PMID:39352394
- IFT56 (intraflagellar transport 56): green, (biallelic; Biliary, renal, neurologic, and skeletal syndrome, MIM# 619534; Ciliopathy Syndrome with Biliary, Renal, Neurological, and Skeletal Manifestations) PMID:34177428 PMID:32617964
- FZR1: green, (monoallelic; Developmental and epileptic encephalopathy 109, MIM# 620145) PMID:34788397
- FIBP: green, (biallelic; Thauvin-Robinet-Faivre syndrome, MIM#617107) PMID:26660953 PMID:27183861
- LCP1: green, (monoallelic; Combined immunodeficiency, MONDO:0015131, LCP1-related) PMID:38710235 PMID:40510848
- C12orf57: green, (biallelic; Temtamy syndrome MIM#218340) PMID:29383837 PMID:31853307
- SORD: green, (biallelic; isolated hereditary neuropathy; Sorbitol dehydrogenase deficiency with peripheral neuropathy (SORDDPN), MIM#618912) PMID:32367058
- TNFRSF1A: green, (monoallelic; Periodic fever, familial, MIM# 142680) PMID:10199409
- ERCC2: green, (biallelic; Cerebrooculofacioskeletal syndrome 2, MIM# 610756; MONDO:0012553) PMID:7849702 PMID:9758621
- FBXL4: green, (biallelic; Mitochondrial DNA depletion syndrome 13 (encephalomyopathic type) MIM#615471) PMID:28940506
- FHOD3: green, (monoallelic; Cardiomyopathy, familial hypertrophic, 28, MIM# 619402) PMID:32335906 PMID:31742804
- NEUROG1: green, (biallelic; Cranial dysinnervation disorder, congenital, with absent corneal reflex and developmental delay, OMIM:620469) PMID:23419067 PMID:26077850
- PADI3: green, (biallelic; Uncombable hair syndrome - MIM#191480) PMID:27866708 PMID:22381266
- PET117 (PET117 cytochrome c oxidase chaperone): red, (biallelic; Mitochondrial complex IV deficiency, nuclear type 19, MIM#619063; Developmental delay) PMID:28386624
- DIAPH3: green, (monoallelic; Auditory neuropathy, autosomal dominant, 1, MIM#609129) PMID:23441200 PMID:20624953
- MPO: amber, (biallelic; Myeloperoxidase deficiency, MIM# 254600)
- CASZ1: green, (monoallelic; Dilated cardiomyopathy, MONDO:0005021, CASZ1-related; left ventricular non compaction) PMID:28099117 PMID:36293425
- INVS: green, (biallelic; Nephronophthisis 2, infantile, (MIM#602088)) PMID:12872123 PMID:19177160
- FLCN: green, (monoallelic; Birt-Hogg-Dube syndrome (MIM#135150); Pneumothorax, primary spontaneous (MIM#173600)) PMID:17124507 PMID:30586397
- CFAP53: green, (biallelic; Heterotaxy, visceral, 6, autosomal recessive 614779) PMID:28621423 PMID:22577226
- ONECUT1: green, (biallelic; Neonatal diabetes mellitus MONDO:0016391) PMID:37639628 PMID:34663987
- PIP5K1C: green, (both monoallelic and biallelic; Neurodevelopmental disorder and microcephaly, MONDO:0700092, PIP5K1C-related; Lethal congenital contractural syndrome 3, MIM# 611369) PMID:17701898 PMID:37451268
- TBXA2R: amber, (monoallelic; {Bleeding disorder, platelet-type, 13, susceptibility to}, MIM# 614009) PMID:7929844 PMID:19828703
